Gene list: 15235906-Table5
Species: Homo sapiens
Database: Harmonizome dataset GeneSigDB Published Gene Signatures
Study: PMID:15235906
Link: http://genesigdb.org/genesigdb/signaturedetail.jsp?signatureId=15235906-Table5
Set type: PubMedID
Association: gene-PubMedID associations by PubMedID of publication reporting gene signature
Measurement: association by data aggregation

Genes (10):
GPX8, ADIRF, MDH1, MLYCD, PDIA3, LDHA, NDUFB3, SNX12, ARPC4, HSP90AA1
